Organism: Homo sapiens
Source: Enrichr library Achilles fitness
Set type: genes whose shRNA knockdown changes the fitness of a cancer cell line more than in other lines
Resource: http://www.broadinstitute.org/achilles

Fitness increased (126):
ACSS1, ACTC1, ANXA8, AP4S1, APOO, ARCN1, ARHGEF25, ATP6V1G2-DDX39B, BAG2, CCR7, CD209, CD7, CDC40, CDC5L, CELSR1, CFD, CHST14, CNGB3, COG2, CRELD1, CYP11B2, DDX18, DDX39B, DDX46, DHX15,
DUXA, E2F3, EFHC1, EFTUD2, EIF4E, ELMO3, ERCC1, ERF, ETNK1, FADS6, FNDC3B, FNTA, FOXK1, FOXM1, FUT2BP, FZD8, GALNS, GLP1R, GPX1, GTPBP3, H2AC13, H2AC6, H4C9, HNF1B, HRK,
HSD17B12, IGF2BP1, IL1R1, INPP5A, INSM1, ITGA4, ITGB4, KLK15, KLRB1, LMNA, LOC100508408, LSM3, LTK, MAN1A1, MAP3K4, MCM6, MLC1, MXD3, NDUFAB1, NDUFB9, NME1, NODAL, NUCLEOLIN, NUP107, NXF1,
OPN5, OR2T1, OTX2, OXSM, PAFAH1B1, PCBP1, PEX3, PFAS, PHF3, PITRM1, PKD2L2, PMM1, PSMA3, PSMB2, PSMB3, PSMB5, PSMB6, PTGER1, PXK, RNASEH2A, RNF113A, RNF149, RPL31, RPL34, RPS15,
RPS15A, RPS3A, RPS8, RPSA, SIX6, SLC14A2, SLC6A9, SLIT2, SMARCA5, SNRPC, SOX14, SRP9, SRRM2, SRY, SULT1C4, SYT11, SYT9, TRPM6, TRPS1, TSC22D4, TSG101, UBE2L3, UBQLNL, VARS1, VCP,
ZRANB2

Fitness decreased (198):
AASDHPPT, ABCA5, ADGRG6, AGBL2, ANPEP, ARL1, ARPC1B, ASAH2, ATP13A2, AZIN1, BAG6, BRF2, BST2, CASP8, CBLL2, CBS, CCL25, CCR8, CD248, CD302, CD72, CELA1, CES1, CFLAR, CHRNB2,
CIB4, CLPB, CNTF, COX10, CPA6, CPNE3, CRYBB2, CST11, CWC15, CYB5A, CYLD, CYP3A43, DAP, DHTKD1, DHX30, DIDO1, DLST, DLX6, DMRT3, DNAJC16, DNM1P46, DPP7, E4F1, EBAG9, EPB41,
EPHB1, ERI1, FFAR2, FGD4, FRAT1, GLRX2, GPR141, GPR174, GPR32, GPR83, GPRC5C, GRIA2, GTSE1, H1-9P, H2AC17, HCN3, HK3, HNRNPH3, HSD17B11, HSPA4, IGFBP5, IKZF2, IL1RAP, IL20, IMPG2,
INHBC, INPP4B, INPP5F, INSM2, IRF2BPL, IRF4, IVD, KCNH8, KMT2C, KRT1, LIMD1, LY75-CD302, LYAR, MAX, MBD3, MBNL1, MC4R, MCTP1, MEST, METRN, MGAT3, MMP19, MOCS2, MOCS3, MPG,
MS4A14, MXD4, MYO18A, MYOC, NELFE, NLGN1, NPY4R, OR10R2, OR1G1, OR2B2, OR2H1, OR2L13, OR3A1, OSGEP, OSR1, PABPN1, PAX9, PDCD6IP, PDCL, PDHA2, PIP4K2C, PITPNM1, PLSCR4, PLXNA3, PLXNC1,
POLR2B, PQBP1, PRRG4, PSIP1, PTDSS2, PTRH2, R3HDM2, RAB15, RAB19, RAB3A, RAB5B, RASA2, RASD2, RBBP6, REPIN1, RGS4, RIMS3, RNASE4, RNF138, ROCK1, RORA, RPAP1, RPH3A, RTRAF, S100A13,
SEC23B, SLC10A4, SLC29A3, SLC37A1, SLK, SMPDL3A, SPTAN1, SREBF1, SRPRB, STK17A, STK17B, STRN4, STX19, STX4, SYT10, TAP2, TAS2R42, TAS2R60, TCN2, TEAD2, TEX30, TFPI, TGFA, TLR4, TM7SF2,
TMPO, TP53BP1, TTLL1, U2AF1L4, UBAC2, UBE2E3, WFDC10B, WFDC5, ZBTB18, ZFP36L2, ZNF227, ZNF43, ZNF460, ZNF493, ZNF513, ZNF542P, ZNF560, ZNF568, ZNF707, ZNF729, ZNF775, ZNF792, ZNF92

Gene list: MM1S-haematopoietic and lymphoid tissue
